# ZNF776 (zinc finger protein 776)

Organism: Homo sapiens
Source: TFLink, small- and large-scale evidence

Targets (7):
BHLHE41, CASC3, FBXL9P, RAB3IP, TMEM208, UBXN1, ZNF292
